Gene list: PMC3116046__F2
Species: Homo sapiens
Database: Harmonizome dataset PFOCR Pathway Figure Associations 2024
Description: Increased expression of DNA repair genes in invasive human pancreatic cancer cells (Pathway Figure Optical Character Recognition, )
Study: PMC3116046
Link: https://pfocr.wikipathways.org/figures/PMC3116046__F2.html
Set type: pathway
Association: protein-pathway associations extracted from figures in published literature
Measurement: association by literature curation

Genes (17):
BRCA1 FANCE MSH6 ATR MSH2 ATM BACH1 MRE11 BARD1 ATF1 RAD51 FANCD2 IFNG FANCA BRCA2 FANCC MLH1
